# positive regulation of gluconeogenesis

Organism: Homo sapiens
Source: Harmonizome dataset GO Biological Process Annotations 2023
Set type: biological process
Association: gene-biological process associations from curated gene annotations
Measurement: association by literature curation

Any process that activates or increases the frequency, rate or extent of gluconeogenesis. (Gene Ontology, GO_0045722)

Genes (8):
SIRT1, PTPN2, DDB1, SIRT7, ARPP19, NNMT, FOXO1, PPARGC1A

Link: http://amigo.geneontology.org/amigo/term/GO_0045722
